Gene set: Transcription factor Maf
Species: Homo sapiens
Database: Harmonizome dataset InterPro Predicted Protein Domain Annotations
Link: https://www.ebi.ac.uk/interpro/entry/IPR024874
Set type: protein domain
Association: protein-protein domain associations by sequence similarity to domain signatures
Measurement: association by computational motif search

Genes (7):
- MAF (MAF bZIP transcription factor)
- MAFA (MAF bZIP transcription factor A)
- MAFB (MAF bZIP transcription factor B)
- MAFF (MAF bZIP transcription factor F)
- MAFG (MAF bZIP transcription factor G)
- MAFK (MAF bZIP transcription factor K)
- NRL (neural retina leucine zipper)
